# amine transmembrane transporter activity (GO:0005275)

Organism: Mus musculus
Source: miEAA, GO Annotations indirect mature

microRNAs (4):
- mmu-miR-136-5p
- mmu-miR-24-3p
- mmu-miR-340-5p
- mmu-miR-362-5p
